# tail (part 1 of 4)

Organism: Mus musculus
Source: Alliance of Genome Resources curated wild-type expression
Aspect: anatomical structure
Further genes annotated only to more specific terms: 565

Genes expressed here (1828):
- Eps8l3: (TS22, RNA in situ) PMID:14681479
- L1cam: (TS22, RNA in situ) PMID:14681479
- Etv4: (TS15, RNA in situ) PMID:11578874
- Krtap12-1: (TS22, RNA in situ) PMID:14681479
- L3mbtl1: (TS22, RNA in situ) PMID:14681479
- Kcnn4: (TS22, RNA in situ) PMID:14681479
- Atp6ap1: (TS22, RNA in situ) PMID:14681479
- Ahnak: (TS15, RNA in situ) PMID:11284963; (TS17, RNA in situ) PMID:11284963; 1 more
- Nme2 (NME/NM23 nucleoside diphosphate kinase 2): (TS22, RNA in situ) PMID:14681479
- Twist1: (TS20, RT-PCR) PMID:7547472; (TS20, RNA in situ) PMID:8573722
- Slc5a3: (TS22, RNA in situ) PMID:14681479
- Clybl: (TS22, RNA in situ) PMID:14681479
- Pfkm: (TS22, RNA in situ) PMID:14681479
- Pgrmc1: (TS22, RNA in situ) PMID:14681479
- Acp1: (TS22, RNA in situ) PMID:14681479
- Prkcz: (TS22, RNA in situ) PMID:14681479
- Egfl6: (TS22, RNA in situ) PMID:11044626
- Map3k5: (TS22, RNA in situ) PMID:14681479
- Mixl1: (TS19, RNA in situ) PMID:10495285; (TS15, RNA in situ) PMID:10495285; 1 more
- Fasn: (TS22, RNA in situ) PMID:14681479
- Mdh2: (TS22, RNA in situ) PMID:14681479
- Chdh: (TS22, RNA in situ) PMID:14681479
- Cntn1: (TS22, RNA in situ) PMID:14681479
- Cerk: (TS22, RNA in situ) PMID:14681479
- Rad21: (TS22, RNA in situ) PMID:14681479
- Pitx3 (paired-like homeodomain transcription factor 3): (TS22, RNA in situ) PMID:14681479
- Mdk: (TS22, RNA in situ) PMID:7867507; (TS22, RNA in situ) PMID:14681479
- Pawr (pro-apoptotic WT1 regulator): (TS17, RNA in situ) PMID:20059953
- Lig1: (TS22, RNA in situ) PMID:14681479
- Hoxd11: (TS15, RNA in situ) PMID:12588859; (TS15, RNA in situ) PMID:9733096; 7 more
- Abracl: (TS22, RNA in situ) PMID:14681479
- Ets1: (TS22, RNA in situ) PMID:14681479
- Tnc: (TS17, RT-PCR) PMID:19998061; (TS19, RT-PCR) PMID:19998061; 1 more
- Polr2d: (TS22, RNA in situ) PMID:14681479
- Igsf5: (TS22, RNA in situ) PMID:14681479
- Nin: (TS20, knock-in reporter) PMID:24194600
- Adamts1: (TS22, RNA in situ) PMID:14681479
- Rrm1 (ribonucleotide reductase M1): (TS22, RNA in situ) PMID:14681479
- Bach1: (TS22, RNA in situ) PMID:14681479
- Gpr101: (TS22, RNA in situ) PMID:14681479
- Polr3h: (TS22, RNA in situ) PMID:14681479
- Map4k3: (TS22, RNA in situ) PMID:14681479
- Syt4: (TS22, RNA in situ) PMID:14681479
- Gpam: (TS22, RNA in situ) PMID:14681479
- Gsta4: (TS22, RNA in situ) PMID:14681479
- Atxn7: (TS23, RNA in situ) PMID:21267068
- Pex3: (TS19, RT-PCR) PMID:37569637
- Gsc: (TS22, RNA in situ) PMID:14681479
- Ccn1: (TS22, RNA in situ) PMID:14681479; (TS15, RT-PCR) PMID:28893950
- Igf1: (TS22, RNA in situ) PMID:14681479
- Fgf10: (TS22, RNA in situ) PMID:14681479
- Tln1: (TS23, RNA in situ) PMID:21267068
- Hoxd4: (TS15, RNA in situ) PMID:9360992
- Foxo3: (TS22, RNA in situ) PMID:14681479
- Adcy7: (TS22, RNA in situ) PMID:14681479
- Ass1: (TS22, RNA in situ) PMID:14681479
- Fosl2: (TS26, RT-PCR) PMID:7700631; (TS22, RT-PCR) PMID:7700631; 3 more
- Cldn14: (TS22, RNA in situ) PMID:12466854
- Sox4: (TS22, RNA in situ) PMID:14681479
- E2f3: (TS22, RNA in situ) PMID:14681479
- Csnk2a2: (TS22, RNA in situ) PMID:14681479
- Aldoa: (TS22, RNA in situ) PMID:14681479
- Hand1: (TS22, RNA in situ) PMID:14681479
- Pou3f3: (TS22, RNA in situ) PMID:14681479
- Cpxm1: (TS22, RNA in situ) PMID:14681479
- Gne: (TS22, RNA in situ) PMID:14681479
- Minpp1: (TS22, RNA in situ) PMID:14681479
- Mki67: (TS22, RNA in situ) PMID:14681479
- Acadl: (TS22, RNA in situ) PMID:14681479
- Mars1: (TS22, RNA in situ) PMID:14681479
- Prkca: (TS22, RNA in situ) PMID:14681479
- Mllt3: (TS17, RNA in situ) PMID:20059953; (TS17, RNA in situ) PMID:24146773; 4 more
- Tenm3: (TS22, RNA in situ) PMID:14681479
- Ftcd: (TS22, RNA in situ) PMID:14681479
- Fzd6: (TS22, RNA in situ) PMID:14681479; (TS19, RNA in situ) PMID:35831952
- Uchl3: (TS17, RNA in situ) PMID:10713173
- Spcs1: (TS22, RNA in situ) PMID:14681479
- Hsd3b6: (TS22, RNA in situ) PMID:14681479
- Lix1: (TS22, RNA in situ) PMID:14681479
- Atp6v0c: (TS22, RNA in situ) PMID:14681479
- Col11a2: (TS20, RT-PCR) PMID:38461417
- Pld1: (TS22, RNA in situ) PMID:14681479
- Efna3: (TS22, RNA in situ) PMID:14681479; (TS15, RNA in situ) PMID:16466970
- Nkx2-9: (TS15, RT-PCR) PMID:9545546; (TS15, RNA in situ) PMID:30380057
- Hmga1: (TS24, northern) PMID:7651535; (TS19, northern) PMID:7651535; 6 more
- Gnai2: (TS22, RNA in situ) PMID:14681479
- Me1: (TS22, RNA in situ) PMID:14681479
- Ltbp2: (TS24, RNA in situ) PMID:9427531
- Psmg1: (TS22, RNA in situ) PMID:12466854
- Bcor: (TS15, RNA in situ) PMID:17344103
- Dusp7: (TS22, RNA in situ) PMID:14681479
- Noto: (TS15, RNA in situ) PMID:30380057; (TS17, RNA in situ) PMID:15533813; 1 more
- Hbb-b1: (TS20, RT-PCR) PMID:10529424
- Slc13a1 (solute carrier family 13 (sodium/sulfate symporters), member 1): (TS22, RNA in situ) PMID:14681479
- Dbt: (TS22, RNA in situ) PMID:14681479
- Pla2g5: (TS22, RNA in situ) PMID:14681479
- Ccng1: (TS15, RT-PCR) PMID:28893950
- Dpf2: (TS22, RNA in situ) PMID:14681479
- Gfap (glial fibrillary acidic protein): (TS22, RNA in situ) PMID:14681479
- Foxi1: (TS22, RNA in situ) PMID:14681479
- Anxa11: (TS22, RNA in situ) PMID:14681479
- Hcrt: (TS22, RNA in situ) PMID:14681479
- Tmeff1: (TS22, RNA in situ) PMID:14681479
- Mgst1: (TS22, RNA in situ) PMID:14681479
- Ntn5: (TS25, RNA in situ) PMID:26858598; (TS19, RNA in situ) PMID:26858598
- Nrtn: (TS22, RNA in situ) PMID:14681479
- Adarb2: (TS22, RNA in situ) PMID:14681479
- Apln: (TS19, RNA in situ) PMID:17412318
- Taf12: (TS15, RT-PCR) PMID:28893950
- Lrp6: (TS22, RNA in situ) PMID:14681479
- Itpa: (TS22, RNA in situ) PMID:14681479
- Dkk4: (TS22, RNA in situ) PMID:14681479
- Calm3: (TS22, RNA in situ) PMID:14681479
- Hbb-bh1: (TS20, RT-PCR) PMID:10529424; (TS18, RT-PCR) PMID:10529424; 1 more
- Cnih3: (TS22, RNA in situ) PMID:14681479
- Rarg: (TS16, RNA in situ) PMID:7720576; (TS19, RNA in situ) PMID:1353971; 4 more
- Cyp4f13 (cytochrome P450, family 4, subfamily f, polypeptide 13): (TS22, RNA in situ) PMID:14681479
- Pola2 (polymerase (DNA directed), alpha 2): (TS22, RNA in situ) PMID:14681479
- Lhx2: (TS22, RNA in situ) PMID:17953485; (TS22, RNA in situ) PMID:14681479
- Fubp3: (TS22, RNA in situ) PMID:14681479
- Art1: (TS22, RNA in situ) PMID:14681479
- Eci2: (TS22, RNA in situ) PMID:14681479
- Kcne2 (potassium voltage-gated channel, Isk-related subfamily, gene 2): (TS22, RNA in situ) PMID:14681479
- Zfp516: (TS22, RNA in situ) PMID:14681479
- Fzd1: (TS23, RNA in situ) PMID:21267068; (TS22, RNA in situ) PMID:14681479
- Dner: (TS23, RNA in situ) PMID:21267068
- Hspb8: (TS22, RNA in situ) PMID:14681479
- Bmi1: (TS22, RNA in situ) PMID:14681479
- Kars1: (TS22, RNA in situ) PMID:14681479
- Chrna4: (TS22, RNA in situ) PMID:14681479; (TS22, RNA in situ) PMID:17953485
- Stc1: (TS23, RNA in situ) PMID:21267068
- Trim9: (TS22, RNA in situ) PMID:14681479; (TS22, RNA in situ) PMID:17953485
- Maged1: (TS23, RNA in situ) PMID:21267068
- Rps6ka2: (TS22, RNA in situ) PMID:14681479
- Plpp1: (TS22, RNA in situ) PMID:14681479
- Dtx1: (TS22, RNA in situ) PMID:17953485; (TS22, RNA in situ) PMID:14681479
- Cdx4: (TS15, immunohistochemistry) PMID:7734393; (TS15, RNA in situ) PMID:12588859; 1 more
- Sox1: (TS17, RT-PCR) PMID:30661984
- Plcb4: (TS22, RNA in situ) PMID:14681479
- Derl3: (TS25, knock-in reporter) PMID:11422294; (TS23, knock-in reporter) PMID:11422294; 1 more
- Map3k2: (TS22, RNA in situ) PMID:14681479
- Snw1: (TS22, RNA in situ) PMID:14681479
- Foxd3 (forkhead box D3): (TS22, RNA in situ) PMID:14681479
- Ldha (lactate dehydrogenase A): (TS22, RNA in situ) PMID:14681479
- Fzd7: (TS19, RNA in situ) PMID:35831952; (TS22, RNA in situ) PMID:14681479
- Plcd3: (TS22, RNA in situ) PMID:14681479
- Tcf7l1: (TS22, RNA in situ) PMID:14681479
- Aco2: (TS22, RNA in situ) PMID:14681479
- Sst: (TS22, RNA in situ) PMID:14681479; (TS22, RNA in situ) PMID:17953485
- Slco4c1: (TS22, RNA in situ) PMID:14681479
- Btg1 (BTG anti-proliferation factor 1): (TS19, RNA in situ) PMID:20059953; (TS17, RNA in situ) PMID:20059953; 1 more
- Akr1a1: (TS17, RNA in situ) PMID:10842086; (TS19, RNA in situ) PMID:10842086; 2 more
- Pde3b: (TS22, RNA in situ) PMID:14681479
- Spi1: (TS22, RNA in situ) PMID:14681479
- Col1a2: (TS23, RNA in situ) PMID:21267068
- Commd1 (COMM domain containing 1): (TS15, RNA in situ) PMID:17371845; (TS19, RNA in situ) PMID:17371845; 1 more
- Wapl: (TS22, RNA in situ) PMID:14681479
- Apba2: (TS22, RNA in situ) PMID:14681479
- Atp5mc2 (ATP synthase membrane subunit c locus 2): (TS22, RNA in situ) PMID:14681479
- Spint2: (TS15, knock-in reporter) PMID:19592578
- Pcdhg: (TS22, RNA in situ) PMID:14681479
- Alx3: (TS20, RNA in situ) PMID:9676189; (TS22, RNA in situ) PMID:14681479; 1 more
- Jun: (TS22, RNA in situ) PMID:14681479
- Mcc: (TS15, RNA in situ) PMID:22016184; (TS17, RNA in situ) PMID:22016184; 1 more
- Msx1: (TS19, RNA in situ) PMID:1353971; (TS22, RNA in situ) PMID:1353971; 3 more
- Pttg1ip: (TS22, RNA in situ) PMID:14681479; (TS22, RNA in situ) PMID:12466854
- Ifnar1: (TS22, RNA in situ) PMID:14681479; (TS22, RNA in situ) PMID:12466854
- Pls3 (plastin 3 (T-isoform)): (TS20, RNA in situ) PMID:37751738
- Iars2: (TS22, RNA in situ) PMID:14681479
- Taf6: (TS15, RT-PCR) PMID:28893950
- Taf9b: (TS15, RT-PCR) PMID:28893950
- Anxa5 (annexin A5): (TS23, RNA in situ) PMID:21267068
- Neurog3: (TS22, RNA in situ) PMID:14681479
- Calm2: (TS22, RNA in situ) PMID:14681479
- Crat: (TS22, RNA in situ) PMID:14681479
- Sall3: (TS19, RNA in situ) PMID:20059953; (TS19, RNA in situ) PMID:24146773; 4 more
- Pafah1b2: (TS22, RNA in situ) PMID:14681479
- Mid2: (TS22, RNA in situ) PMID:14681479
- Csnk2a1: (TS22, RNA in situ) PMID:14681479
- P3h3: (TS21, RNA in situ) PMID:19652424; (TS20, RNA in situ) PMID:19652424
- Apbb1: (TS22, RNA in situ) PMID:14681479
- Tppp3: (TS24, RNA in situ) PMID:19235716
- Krt14: (TS27, immunohistochemistry) PMID:18805411
- Acad8: (TS22, RNA in situ) PMID:14681479
- Lancl1: (TS22, RNA in situ) PMID:14681479
- Atp6v1b2: (TS22, RNA in situ) PMID:14681479
- Tgfbr1: (TS22, RNA in situ) PMID:14681479
- Map2k3: (TS22, RNA in situ) PMID:14681479
- Hoxa5: (TS17, RNA in situ) PMID:20059953; (TS15, RNA in situ) PMID:2891502; 2 more
- Fgf21: (TS22, RNA in situ) PMID:14681479
- Syt13: (TS22, RNA in situ) PMID:14681479
- Myb: (TS20, RT-PCR) PMID:10529424; (TS22, RNA in situ) PMID:14681479
- Zfp503: (TS22, RNA in situ) PMID:14681479
- Nr1h4: (TS15, RNA in situ) PMID:24146773
- Gsto1: (TS22, RNA in situ) PMID:14681479
- Aldh18a1: (TS22, RNA in situ) PMID:14681479
- Fdps: (TS22, RNA in situ) PMID:14681479
- Camk2a: (TS23, RNA in situ) PMID:21267068
- Lef1: (TS17, RNA in situ) PMID:24146773; (TS17, RNA in situ) PMID:20059953; 3 more
- Hsd17b7: (TS19, RNA in situ) PMID:12829805
- Pax7 (paired box 7): (TS22, RNA in situ) PMID:17953485; (TS22, RNA in situ) PMID:14681479; 2 more
- Grik1: (TS22, RNA in situ) PMID:14681479
- Aldh3b2: (TS22, RNA in situ) PMID:14681479
- Mesp2: (TS17, RNA in situ) PMID:24560643; (TS21, RNA in situ) PMID:24560643; 1 more
- Hnrnpd: (TS21, western) PMID:11103939; (TS24, western) PMID:11103939
- Ndufa10 (NADH:ubiquinone oxidoreductase subunit A10): (TS22, RNA in situ) PMID:14681479
- Stmn3: (TS22, RNA in situ) PMID:14681479
- H2-T22: (TS23, RNA in situ) PMID:21267068
- Casp3: (TS22, immunohistochemistry) PMID:24560643; (TS17, immunohistochemistry) PMID:30380057; 2 more
- Pitx1: (TS22, RNA in situ) PMID:14681479
- Nkx2-1: (TS22, RNA in situ) PMID:14681479
- Mib2: (TS15, RNA in situ) PMID:15824097; (TS17, RNA in situ) PMID:15824097
- Ryk: (TS22, RNA in situ) PMID:14681479
- Arhgap5 (Rho GTPase activating protein 5): (TS22, RNA in situ) PMID:17953485; (TS22, RNA in situ) PMID:14681479
- Slc16a3: (TS22, RNA in situ) PMID:14681479
- Ywhag: (TS22, RNA in situ) PMID:14681479
- Cdkl3: (TS15, RT-PCR) PMID:28893950
- Arhgap11a: (TS22, RNA in situ) PMID:14681479
- Cdca7: (TS22, RNA in situ) PMID:14681479
- Shh: (TS22, RNA in situ) PMID:14681479; (TS17, RNA in situ) PMID:9415428; 2 more
- Dlx1: (TS22, RNA in situ) PMID:14681479
- Hmgn1: (TS22, RNA in situ) PMID:16382150; (TS22, RNA in situ) PMID:12466854; 5 more
- Rad54b: (TS22, RNA in situ) PMID:14681479
- Appl1: (TS28, RT-PCR) PMID:20665729
- Haus6: (TS22, RNA in situ) PMID:14681479
- Pex19: (TS19, RT-PCR) PMID:37569637
- Hagh: (TS22, RNA in situ) PMID:14681479
- Hadha: (TS22, RNA in situ) PMID:14681479
- Th: (TS22, RNA in situ) PMID:14681479
- Sox5 (SRY (sex determining region Y)-box 5): (TS22, RNA in situ) PMID:14681479
- Hoxa9: (TS20, RT-PCR) PMID:9892669; (TS20, RT-PCR) PMID:15161102; 3 more
- Prdx1 (peroxiredoxin 1): (TS22, RNA in situ) PMID:14681479
- Bmp7: (TS19, knock-in reporter) PMID:19159697
- Wdr83: (TS20, immunohistochemistry) PMID:37509073
- Syt6: (TS22, RNA in situ) PMID:17953485; (TS22, RNA in situ) PMID:14681479
- Abcf2: (TS22, RNA in situ) PMID:14681479
- P4ha3: (TS22, RNA in situ) PMID:14681479; (TS28, RT-PCR) PMID:41999892
- Lztr1: (TS22, RNA in situ) PMID:14681479
- Ganab: (TS22, RNA in situ) PMID:14681479
- Pgk1: (TS22, RNA in situ) PMID:14681479
- Abcc9: (TS22, RNA in situ) PMID:14681479
- Bdh2: (TS22, RNA in situ) PMID:14681479
- Pde8b: (TS22, RNA in situ) PMID:14681479
- Hdc: (TS22, RNA in situ) PMID:14681479
- Ctps1: (TS22, RNA in situ) PMID:14681479
- Cdh5: (TS22, RNA in situ) PMID:14681479
- Gstt1 (glutathione S-transferase, theta 1): (TS22, RNA in situ) PMID:14681479
- Mecp2: (TS22, RNA in situ) PMID:14681479
- Col26a1: (TS23, RNA in situ) PMID:21267068
- Ndufab1: (TS22, RNA in situ) PMID:14681479
- Ecm1: (TS24, northern) PMID:7608209; (TS24, RT-PCR) PMID:7608209
- Mtap: (TS22, RNA in situ) PMID:14681479
- Uqcr10 (ubiquinol-cytochrome c reductase, complex III subunit X): (TS22, RNA in situ) PMID:14681479
- Fah: (TS22, RNA in situ) PMID:14681479
- Fgf16 (fibroblast growth factor 16): (TS17, RT-PCR) PMID:18565327
- Prrx2: (TS22, RNA in situ) PMID:14681479
- Hoxd10: (TS15, RNA in situ) PMID:28188179; (TS23, RNA in situ) PMID:21267068; 6 more
- Cmpk2: (TS22, RNA in situ) PMID:14681479
- Arf3: (TS22, RNA in situ) PMID:14681479
- Tnrc6a: (TS22, RNA in situ) PMID:14681479
- Foxm1: (TS22, RNA in situ) PMID:14681479
- Col5a3: (TS26, RT-PCR) PMID:15908193
- Pank1: (TS22, RNA in situ) PMID:14681479
- Mir370: (TS19, RNA in situ) PMID:23399934
- Gpx6: (TS22, RNA in situ) PMID:14681479
- Ddost: (TS22, RNA in situ) PMID:14681479
- Plcg2 (phospholipase C, gamma 2): (TS22, RNA in situ) PMID:14681479
- E4f1: (TS22, RNA in situ) PMID:14681479
- Chst5: (TS22, RNA in situ) PMID:14681479
- Hsd17b10: (TS22, RNA in situ) PMID:14681479
- Gins1: (TS22, RNA in situ) PMID:14681479
- Cth: (TS22, RNA in situ) PMID:14681479
- Tmpo: (TS22, RNA in situ) PMID:14681479
- Slc27a3: (TS22, RNA in situ) PMID:14681479
- Mitf: (TS19, RNA in situ) PMID:18397875
- Acsl3: (TS22, RNA in situ) PMID:14681479
- Adss2: (TS22, RNA in situ) PMID:14681479
- Tgif1: (TS15, RNA in situ) PMID:16284942
- Plpp3: (TS22, RNA in situ) PMID:14681479
- Aco1: (TS22, RNA in situ) PMID:14681479
- Tomm70a: (TS22, RNA in situ) PMID:14681479
- Hoxc11: (TS19, RNA in situ) PMID:9510030; (TS17, RNA in situ) PMID:9510030; 3 more
- Dpyd: (TS22, RNA in situ) PMID:14681479
- Notch3: (TS22, RNA in situ) PMID:14681479
- Tpsb2: (TS26, RNA in situ) PMID:16777228
- Ube3c: (TS22, RNA in situ) PMID:14681479; (TS20, knock-in reporter) PMID:24194600
- Olig2: (TS17, RT-PCR) PMID:30661984
- Echs1: (TS22, RNA in situ) PMID:14681479
- Ddx5: (TS22, RNA in situ) PMID:14681479
- Kif2c: (TS20, knock-in reporter) PMID:24194600
- Cant1: (TS22, RNA in situ) PMID:14681479
- Itsn1: (TS22, RNA in situ) PMID:14681479
- Vdr (vitamin D (1,25-dihydroxyvitamin D3) receptor): (TS22, RNA in situ) PMID:14681479
- Col12a1: (TS28, RNase protection) PMID:10419532
- Thrsp: (TS22, RNA in situ) PMID:14681479
- Wif1: (TS22, RNA in situ) PMID:14681479
- Iars1: (TS22, RNA in situ) PMID:14681479
- Calm1: (TS22, RNA in situ) PMID:14681479
- P4ha1: (TS28, RT-PCR) PMID:41999892; (TS22, RNA in situ) PMID:14681479
- Arpp21: (TS23, RNA in situ) PMID:21267068
- Scd2: (TS20, RT-PCR) PMID:19998061; (TS22, RNA in situ) PMID:14681479; 2 more
- Cs: (TS22, RNA in situ) PMID:14681479
- Kcnj6: (TS22, RNA in situ) PMID:17953485; (TS22, RNA in situ) PMID:14681479
- Cops2: (TS22, RNA in situ) PMID:14681479
- Pax1: (TS20, RNA in situ) PMID:38461417; (TS20, RNA in situ) PMID:7649395; 3 more
- Cnih2: (TS22, RNA in situ) PMID:14681479
- Nme1: (TS22, RNA in situ) PMID:14681479
- Fgf5: (TS22, RNA in situ) PMID:14681479; (TS21, northern) PMID:2318343
- Extl1: (TS17, RNA in situ) PMID:10878610; (TS21, RNA in situ) PMID:10878610; 1 more
- Jund: (TS22, RNA in situ) PMID:14681479
- Eva1c: (TS22, RNA in situ) PMID:14681479; (TS22, RNA in situ) PMID:12466854
- Sv2c: (TS22, RNA in situ) PMID:14681479
- Rhoj: (TS23, RNA in situ) PMID:21267068
- Dctd: (TS22, RNA in situ) PMID:14681479
- Tmprss3: (TS22, RNA in situ) PMID:12466854
- Rnf128: (TS22, RNA in situ) PMID:14681479
- Pknox2: (TS17, RNA in situ) PMID:12412021
- Ascl2: (TS22, RNA in situ) PMID:14681479
- Chd2: (TS22, RNA in situ) PMID:14681479
- Pole2: (TS22, RNA in situ) PMID:14681479
- Ncf1: (TS22, RNA in situ) PMID:14681479
- Dctn2: (TS20, knock-in reporter) PMID:24194600
- Gata2: (TS22, RNA in situ) PMID:14681479
- Rasip1: (TS23, RNA in situ) PMID:21267068
- Serpine2: (TS15, RNA in situ) PMID:9102311
- Acaa2: (TS22, RNA in situ) PMID:14681479
- Ptges: (TS22, RNA in situ) PMID:14681479
- Nrip1: (TS22, RNA in situ) PMID:14681479
- Urod: (TS22, RNA in situ) PMID:14681479
- Cdh6: (TS22, RNA in situ) PMID:14681479
- Pck2 (phosphoenolpyruvate carboxykinase 2 (mitochondrial)): (TS22, RNA in situ) PMID:14681479
- Podxl: (TS22, RNA in situ) PMID:14681479
- Met: (TS15, RNA in situ) PMID:8681797; (TS18, RT-PCR) PMID:8681797
- Tcea3: (TS17, RNA in situ) PMID:19658189; (TS15, RNA in situ) PMID:19658189
- Ip6k1: (TS22, RNA in situ) PMID:14681479
- Tab2: (TS22, RNA in situ) PMID:14681479
- Prune2: (TS22, RNA in situ) PMID:14681479
- Atp5po: (TS22, RNA in situ) PMID:12466854
- Wnt1: (TS19, northern) PMID:3594566
- Aldh4a1: (TS22, RNA in situ) PMID:14681479
- Ttc3: (TS22, RNA in situ) PMID:14681479
- Tst: (TS22, RNA in situ) PMID:14681479
- Heyl: (TS17, RNA in situ) PMID:24146773; (TS17, RNA in situ) PMID:20059953; 4 more
- Pfkfb3: (TS22, RNA in situ) PMID:14681479
- Crls1: (TS22, RNA in situ) PMID:14681479
- Col5a1: (TS28, RNase protection) PMID:15383546; (TS26, northern) PMID:9582436
- Hoxc12: (TS19, RNA in situ) PMID:20059953; (TS15, RNA in situ) PMID:20059953
- Chd7: (TS20, RNA in situ) PMID:30277262
- Rcn1: (TS23, RNA in situ) PMID:21267068
- Prc1: (TS22, RNA in situ) PMID:14681479
- Gsta1: (TS22, RNA in situ) PMID:14681479
- Patz1: (TS22, RNA in situ) PMID:14681479
- Aars1: (TS22, RNA in situ) PMID:14681479
- Dazap1: (TS22, RNA in situ) PMID:14681479
- Sptlc3: (TS22, RNA in situ) PMID:14681479
- Gclc: (TS22, RNA in situ) PMID:14681479
- Atp2b3: (TS22, RNA in situ) PMID:14681479
- Cpt1c: (TS22, RNA in situ) PMID:14681479
- Vars2 (valyl-tRNA synthetase 2, mitochondrial): (TS22, RNA in situ) PMID:14681479
- Taf10: (TS17, immunohistochemistry) PMID:28893950; (TS15, RT-PCR) PMID:28893950
- Slbp: (TS23, RNA in situ) PMID:21267068
- Hoxb1: (TS17, RNA in situ) PMID:20059953; (TS17, RNA in situ) PMID:9415428; 4 more
- Foxj2: (TS22, RNA in situ) PMID:14681479
- Inpp5a (inositol polyphosphate-5-phosphatase A): (TS22, RNA in situ) PMID:14681479
- P3h1: (TS20, RNA in situ) PMID:19652424
- Lzts2: (TS17, RNA in situ) PMID:21949185; (TS20, RNA in situ) PMID:21949185; 2 more
- Zfp398: (TS19, RNA in situ) PMID:20059953; (TS17, RNA in situ) PMID:20059953
- Slc45a3: (TS22, RNA in situ) PMID:14681479
- Stk25: (TS22, RNA in situ) PMID:14681479
- Ube2k: (TS22, RNA in situ) PMID:14681479
- Slc32a1: (TS22, RNA in situ) PMID:14681479
- Gpld1: (TS22, RNA in situ) PMID:14681479
- Ndn: (TS22, RNA in situ) PMID:14681479
- Slc19a1: (TS15, immunohistochemistry) PMID:12887734; (TS17, immunohistochemistry) PMID:12887734; 5 more
- Elf2: (TS22, RNA in situ) PMID:14681479
- Mmp15: (TS22, RNA in situ) PMID:14681479
- En1: (TS22, RNA in situ) PMID:14681479; (TS20, RNA in situ) PMID:2907320
- Hsd17b4: (TS22, RNA in situ) PMID:14681479
- Hoxc10: (TS15, RNA in situ) PMID:24146773; (TS15, RNA in situ) PMID:20059953; 8 more
- Ehmt2: (TS22, RNA in situ) PMID:14681479
- Trps1: (TS17, RNA in situ) PMID:20059953
- Sgo1: (TS22, RNA in situ) PMID:14681479
- Polr2b: (TS22, RNA in situ) PMID:14681479
- Stag2: (TS22, RNA in situ) PMID:14681479
- Ca4: (TS22, RNA in situ) PMID:14681479
- Cxadr: (TS15, RNA in situ) PMID:12466855
- Atp6v1a: (TS22, RNA in situ) PMID:14681479
- Serpinf1: (TS22, RNA in situ) PMID:14681479; (TS23, RNA in situ) PMID:21267068
- Gstm2: (TS22, RNA in situ) PMID:14681479
- Dld (dihydrolipoamide dehydrogenase): (TS22, RNA in situ) PMID:14681479
- Pgam1: (TS22, RNA in situ) PMID:14681479
- Srgap3: (TS22, RNA in situ) PMID:14681479
- Acss1: (TS22, RNA in situ) PMID:14681479
- Actn2: (TS22, RNA in situ) PMID:14681479
- Irx1: (TS22, RNA in situ) PMID:14681479; (TS19, RNA in situ) PMID:20059953; 3 more
- Tnip1: (TS24, western) PMID:29203883
- Arl4d: (TS17, RNA in situ) PMID:35299237
- Acaca: (TS22, RNA in situ) PMID:14681479
- Gli3: (TS22, RNA in situ) PMID:14681479
- Rpn1: (TS22, RNA in situ) PMID:14681479
- Mif: (TS22, RNA in situ) PMID:14681479
- Nkx3-1: (TS15, RNA in situ) PMID:20059953; (TS17, RNA in situ) PMID:20059953; 1 more
- Grm3: (TS22, RNA in situ) PMID:14681479; (TS22, RNA in situ) PMID:17953485
- Grhl3: (TS25, RT-PCR) PMID:30689861; (TS15, RNA in situ) PMID:17720888
- E2f4: (TS22, RNA in situ) PMID:14681479
- Fli1 (Fli1 proto-oncogene, ETS transcription factor): (TS22, RNA in situ) PMID:12466854
- Sema7a: (TS22, RNA in situ) PMID:14681479
- Etv5: (TS15, RNA in situ) PMID:20059953; (TS15, RNA in situ) PMID:24146773; 7 more
- Inmt: (TS22, RNA in situ) PMID:14681479
- Pcdh17 (protocadherin 17): (TS22, RNA in situ) PMID:14681479
- Sp8 (trans-acting transcription factor 8): (TS17, RNA in situ) PMID:14526104; (TS17, RNA in situ) PMID:24146773; 3 more
- Hlx: (TS20, RNase protection) PMID:1672660
- Wnt2: (TS19, RNA in situ) PMID:35831952
- Runx1t1: (TS22, RNA in situ) PMID:14681479
- Pex16: (TS19, RT-PCR) PMID:37569637
- Pitrm1: (TS15, RNA in situ) PMID:19877269
- Coxfa4: (TS22, RNA in situ) PMID:14681479
- Gdf11: (TS20, RNA in situ) PMID:10075854; (TS15, RNA in situ) PMID:31183862; 7 more
- Ccn3: (TS22, RNA in situ) PMID:14681479
- Bsg (basigin): (TS17, RNA in situ) PMID:9639355
- Slc8a1: (TS22, RNA in situ) PMID:14681479
- Rpn2: (TS22, RNA in situ) PMID:14681479
- Dnajc16: (TS22, RNA in situ) PMID:14681479
- Phox2a: (TS22, RNA in situ) PMID:14681479
- Gpr88: (TS22, RNA in situ) PMID:14681479
- Tenm1: (TS22, RNA in situ) PMID:14681479
- Cox4i1: (TS22, RNA in situ) PMID:14681479
- Man1a2: (TS22, RNA in situ) PMID:14681479
- Degs1: (TS22, RNA in situ) PMID:14681479
- Nkx3-2: (TS22, RNA in situ) PMID:14681479
- Adamts5: (TS22, RNA in situ) PMID:12466854
- 1700025G04Rik: (TS23, RNA in situ) PMID:21267068
- Scaf4: (TS22, RNA in situ) PMID:14681479; (TS22, RNA in situ) PMID:12466854
- Pigk: (TS22, RNA in situ) PMID:14681479
- Krtap11-1: (TS22, RNA in situ) PMID:12466854
- Ca12: (TS22, RNA in situ) PMID:14681479
- Gad1: (TS17, RNA in situ) PMID:11178105; (TS20, RNA in situ) PMID:11178105; 1 more
- Me3 (malic enzyme 3, NADP(+)-dependent, mitochondrial): (TS22, RNA in situ) PMID:14681479
- Rdh13: (TS22, RNA in situ) PMID:14681479
- Birc5: (TS22, RNA in situ) PMID:14681479
- Rab11fip3: (TS27, RT-PCR) PMID:17089410
- Col2a1 (collagen, type II, alpha 1): (TS24, immunohistochemistry) PMID:19235716; (TS24, RNA in situ) PMID:1879363; 1 more
- Mtus1: (TS19, RT-PCR) PMID:24288149; (TS15, RT-PCR) PMID:24288149; 3 more
- Col19a1: (TS26, RT-PCR) PMID:9202028
- Col6a1: (TS28, northern) PMID:8853993; (TS28, northern) PMID:17334655; 1 more
- Pou3f2: (TS22, RNA in situ) PMID:14681479
- Kitl: (TS22, RNA in situ) PMID:14681479; (TS15, RNA in situ) PMID:7536655
- Sall1 (spalt like transcription factor 1): (TS22, RNA in situ) PMID:38300866
- Gata1 (GATA binding protein 1): (TS18, RT-PCR) PMID:10529424; (TS22, RNA in situ) PMID:14681479; 1 more
- Atp6v0a1: (TS22, RNA in situ) PMID:14681479
- Nt5m: (TS22, RNA in situ) PMID:14681479
- Zfp217: (TS15, RNA in situ) PMID:12781685
- Tpi1: (TS22, RNA in situ) PMID:14681479
- Pafah1b1: (TS22, RNA in situ) PMID:14681479
- Gsta2: (TS22, RNA in situ) PMID:14681479
- Pla2g2f: (TS22, RNA in situ) PMID:14681479
- Cdh11: (TS20, RT-PCR) PMID:19998061; (TS19, RT-PCR) PMID:19998061; 2 more
- Efnb3: (TS22, RNA in situ) PMID:17953485; (TS22, RNA in situ) PMID:14681479
- Fmn1: (TS15, RNase protection) PMID:2612902; (TS17, RNase protection) PMID:2612902
- Abcg1: (TS22, RNA in situ) PMID:14681479
- Chrnb2: (TS22, RNA in situ) PMID:14681479
- Mcm5: (TS23, RNA in situ) PMID:21267068; (TS22, RNA in situ) PMID:14681479
- Chrd: (TS22, RNA in situ) PMID:14681479
- Nkain4: (TS22, RNA in situ) PMID:14681479

Identifier: EMAPA:16748
Parent terms: is a appendage
Child terms with annotated genes: tail mesenchyme (608); tail nervous system (176); tail skeleton (202); tail surface ectoderm (14); tail blood vessel (4); tail skin (5); tail muscle (3)
